# SNARE complex

Organism: Danio rerio
Source: Gene Ontology annotations
Aspect: cellular component
Evidence codes: IBA biological aspect of ancestor; IEA electronic annotation; ISS sequence or structural similarity

A protein complex involved in membrane fusion; a stable ternary complex consisting of a four-helix bundle, usually formed from one R-SNARE and three Q-SNAREs with an ionic layer sandwiched between hydrophobic layers. One well-characterized example is the neuronal SNARE complex formed of synaptobrevin 2, syntaxin 1a, and SNAP-25.

Genes annotated directly (3):
- snap23.1 (synaptosome associated protein 23.1): part of, IBA; IEA
- snap25b (synaptosome associated protein 25b): part of, ISS
- snap25a (synaptosome associated protein 25a): part of, ISS

Genes annotated directly: part of, IBA (21):
bet1, bet1l, bnip1a, bnip1b, cplx1, gosr1, sec22ba, sec22bb, si:ch73-234b20.5, snap23.2, snap29, snap47, stx17, stx18, stx1a, stx5al, use1, vamp5, vamp7, vti1a, ykt6

Further genes annotated to more specific terms (1):
napbb

Identifier: GO:0031201
Parent terms: is a membrane protein complex; part of cytoplasm
Child terms with annotated genes: synaptobrevin 2-SNAP-25-syntaxin-1a-complexin I complex (2); synaptobrevin 2-SNAP-25-syntaxin-1a complex (1)
